Organism: Homo sapiens
Source: Harmonizome dataset Reactome Pathways 2024
Set type: pathway
Association: protein-pathway associations from curated pathways
Measurement: association by literature curation

Genes (47):
- ACD (ACD shelterin complex subunit and telomerase recruitment factor)
- ATRX (ATRX chromatin remodeler)
- DAXX (death domain associated protein)
- H2AB1 (H2A.B variant histone 1)
- H2AC14 (H2A clustered histone 14)
- H2AC18 (H2A clustered histone 18)
- H2AC20 (H2A clustered histone 20)
- H2AC4 (H2A clustered histone 4)
- H2AC6 (H2A clustered histone 6)
- H2AC7 (H2A clustered histone 7)
- H2AJ (H2A.J histone)
- H2AX (H2A.X variant histone)
- H2AZ2 (H2A.Z variant histone 2)
- H2BC1 (H2B clustered histone 1)
- H2BC11 (H2B clustered histone 11)
- H2BC12 (H2B clustered histone 12)
- H2BC12L (H2B clustered histone 12 like)
- H2BC13 (H2B clustered histone 13)
- H2BC14 (H2B clustered histone 14)
- H2BC15 (H2B clustered histone 15)
- H2BC17 (H2B clustered histone 17)
- H2BC21 (H2B clustered histone 21)
- H2BC26 (H2B clustered histone 26)
- H2BC3 (H2B clustered histone 3)
- H2BC4 (H2B clustered histone 4)
- H2BC5 (H2B clustered histone 5)
- H2BC9 (H2B clustered histone 9)
- H3-3A (H3.3 histone A)
- H3-4 (H3.4 histone, cluster member)
- H4C1 (H4 clustered histone 1)
- POLR2A (RNA polymerase II subunit A)
- POLR2B (RNA polymerase II subunit B)
- POLR2C (RNA polymerase II subunit C)
- POLR2D (RNA polymerase II subunit D)
- POLR2E (RNA polymerase II, I and III subunit E)
- POLR2F (RNA polymerase II, I and III subunit F)
- POLR2G (RNA polymerase II subunit G)
- POLR2H (RNA polymerase II, I and III subunit H)
- POLR2I (RNA polymerase II subunit I)
- POLR2J (RNA polymerase II subunit J)
- POLR2K (RNA polymerase II, I and III subunit K)
- POLR2L (RNA polymerase II, I and III subunit L)
- POT1 (protection of telomeres 1)
- TERF1 (telomeric repeat binding factor 1)
- TERF2 (telomeric repeat binding factor 2)
- TERF2IP (TERF2 interacting protein)
- TINF2 (TERF1 interacting nuclear factor 2)

Set: Inhibition of DNA recombination at telomere
Link: https://reactome.org/PathwayBrowser/#/R-HSA-9670095
